# TG(16:1(9Z)/20:3n6/18:3(6Z,9Z,12Z))

Organism: Homo sapiens
Source: Harmonizome dataset HMDB Metabolites of Enzymes
Set type: metabolite
Association: protein-metabolite associations by manual literature curation
Measurement: association by literature curation

Genes (34):
SLC27A1 CETP LIPC DGAT2 P4HB LPL PNPLA3 APOA1 MOGAT1 CPT1A PNLIPRP2 DGAT1 APOE LIPF LIPE APOC3 MOGAT2 CPT2 MOGAT3 APOB PLB1 CPT1B CES1 MTTP PNLIP
PNLIPRP1 LIPA PNPLA4 CD36 LIPG APOA5 MGLL CEL APOA4

Link: http://www.hmdb.ca/metabolites/HMDB48817
